GO term: inhibitory extracellular ligand-gated monoatomic ion channel activity
Species: Mus musculus
Database: Gene Ontology annotations
Description: Enables the transmembrane transfer of an ion by a channel that opens when a specific extracellular inhibitory ligand has been bound by the channel complex or one of its constituent parts. Inhibitory ligands, such as GABA or glycine, open chloride-selective channels.
Identifier: GO:0005237
Parent terms: is a extracellular ligand-gated monoatomic ion channel activity
Child terms with annotated genes: extracellularly glycine-gated chloride channel activity (6)
Aspect: molecular function
Evidence codes: ISO sequence orthology

Genes annotated directly (2):
- Gabra6 (gamma-aminobutyric acid type A receptor subunit alpha 6): enables, ISO
- Gabrb2 (gamma-aminobutyric acid type A receptor subunit beta 2): enables, ISO

Further genes annotated to more specific terms (6):
Chrm5, Glra3, Glrb, Glra1, Glra2, Glra4
